Organism: Xenopus laevis
Source: Gene Ontology annotations
Aspect: cellular component
Evidence codes: IDA direct assay; IEA electronic annotation; ISS sequence or structural similarity

Genes annotated directly (6):
- mad2l2.S (mitotic arrest deficient 2 like 2 S homeolog): part of, IDA PMID:11459825
- ube2s.L (ubiquitin conjugating enzyme E2 S L homeolog): part of, ISS
- ube2s.S (ubiquitin conjugating enzyme E2 S S homeolog): part of, ISS
- anapc16.L (anaphase promoting complex subunit 16 L homeolog): part of, IEA; ISS
- ube2c.L (ubiquitin conjugating enzyme E2 C L homeolog): part of, ISS
- anapc15.L (anaphase promoting complex subunit 15 L homeolog): part of, IEA; ISS

Genes annotated directly: part of, IEA (11):
cdc23.L anapc10.L anapc13.2.L cdc26.L anapc16.S anapc1.S anapc11.L anapc4.L anapc5.L cdc23.S anapc10.S

GO term: anaphase-promoting complex
A ubiquitin ligase complex that degrades mitotic cyclins and anaphase inhibitory protein, thereby triggering sister chromatid separation and exit from mitosis. Substrate recognition by APC occurs through degradation signals, the most common of which is termed the Dbox degradation motif, originally discovered in cyclin B.
Identifier: GO:0005680
Synonyms: anaphase promoting complex; cyclosome
Parent terms: is a nuclear ubiquitin ligase complex; is a cullin-RING ubiquitin ligase complex
